Gene list: peroxisomal membrane (GO:0005778)
Species: Caenorhabditis elegans
Database: WormEnrichr library GO Cellular Component AutoRIF Predicted zscore
Set type: genes predicted for the term from their co-expression with genes already linked to it

Genes (200):
ifb-2, dec-7, lev-11, itr-1, trak-1, mct-3, ZC190.4, mua-6, ncx-2, F21D5.3, xdh-1, acl-7, ampd-1, ifc-1, F53B3.6, gon-1, gba-1, maph-1.1, hmit-1.3, klf-1, hrg-11.3, bas-1, nep-17, gta-1, tep-1,
mrp-1, atn-1, vha-5, nhx-8, pcp-3, ZK121.2, bcat-1, aqp-7, strt-10, ifd-1, haf-4, T16G12.1, rskn-2, Y43C5A.2, gas-1, Y54F10AM.8, F55H12.3, hex-2, acy-3, ifp-1, gei-1, C14H10.3, dct-6, F47G3.1, M04C3.1,
scav-1, spl-1, kola-5, best-14, fard-1, F49E2.2, inx-16, gcp-2.1, clh-1, T08B1.1, pgp-10, pcp-2, got-1.2, C05D12.3, tyr-1, K02F3.2, mca-2, pes-7, T21C9.6, cah-3, ptr-14, catp-5, pat-12, dpyd-1, hir-1,
srap-1, kcc-2, ceh-18, enpp-1, ctsa-2, tmem-135, acds-10, ncx-1, Y32F6B.1, ifo-1, nep-2, spin-1, math-4, B0303.11, abt-4, srr-4, C49A9.3, dhcr-24, wdr-62, acs-5, mct-4, K11D9.3, apy-1, math-26, adt-2,
klp-4, tdo-2, itx-1, T12D8.9, nep-22, Y70G10A.3, arrd-14, asb-2, dlk-1, hpo-34, oac-46, spig-11, ifb-1, lfe-2, nrfl-1, egl-8, F46H5.7, F56F10.1, far-8, cept-1, vha-16, Y16B4A.2, col-166, sma-10, inx-15,
gyg-1, mans-2, pcp-1, C18B2.5, cpna-1, ttr-18, C23H3.2, dsc-4, fshr-1, srlf-32, bar-1, ctsa-3.1, eps-8, C31H5.6, lim-9, gtl-1, vha-20, Y32F6A.4, R07E3.1, tax-6, fbl-1, vha-12, alh-3, pgm-2, R09H10.5,
vha-15, Y47G6A.5, H43E16.1, F22E12.1, smp-2, csq-1, haf-9, nkb-3, pde-6, catp-7, ads-1, pgp-3, K09A9.6, mlc-1, cpz-2, Y102A11A.3, pho-1, kcc-1, exc-15, sma-5, dhs-28, ugt-17, F07A11.4, ncs-2, tyr-6,
ifc-2, pmp-2, pcp-4, acs-14, act-5, gcst-1, F09B12.3, ucr-2.2, ncr-1, plc-2, saeg-1, vha-11, sptl-2, vha-6, alp-1, egl-15, snf-3, slc-36.2, F35B12.9, ptr-21, ipgm-1, glt-1, T19D12.1, ace-2, AC3.5
